# retinal cone cell development

Organism: Mus musculus
Source: Gene Ontology annotations
Aspect: biological process
Evidence codes: IDA direct assay; IGI genetic interaction; IMP mutant phenotype

Development of a cone cell, one of the sensory cells in the eye that reacts to the presence of light. Cone cells contain the photopigment iodopsin or cyanopsin and are responsible for photopic (daylight) vision.

Genes annotated directly (16):
- Ahi1 (Abelson helper integration site 1): involved in, IMP PMID:20081859
- Cabp4 (calcium binding protein 4): acts upstream of or within, IMP PMID:16249514
- Cnga3 (cyclic nucleotide gated channel alpha 3): acts upstream of or within, IMP (results in development of retina) PMID:21052544
- Crb2 (crumbs family member 2): involved in, IMP PMID:23001562
- Dio3 (deiodinase, iodothyronine type III): acts upstream of or within, IMP PMID:20203194
- Gnat2 (G protein subunit alpha transducin 2): acts upstream of or within, IMP PMID:17065522; IMP (results in development of retina) PMID:21052544
- Hcn1 (hyperpolarization activated cyclic nucleotide gated potassium channel 1): acts upstream of or within, IMP (results in development of retina) PMID:21052544
- Mir124a-1 (microRNA 124a-1): acts upstream of or within, IGI with Mir124a-2 PMID:21857657; IMP PMID:21857657
- Mir124a-2 (microRNA 124a-2): acts upstream of or within, IGI with Mir124a-1 PMID:21857657
- Mir182 (microRNA 182): acts upstream of or within, IGI with Mir183 PMID:23341629; IGI with Mir96 PMID:23341629
- Mir183 (microRNA 183): acts upstream of or within, IGI with Mir182 PMID:23341629; IGI with Mir96 PMID:23341629
- Mir96 (microRNA 96): acts upstream of or within, IGI with Mir182 PMID:23341629; IGI with Mir183 PMID:23341629
- Pde6c (phosphodiesterase 6C, cGMP specific, cone, alpha prime): acts upstream of or within, IMP (results in development of retina) PMID:21052544
- Rorb (RAR-related orphan receptor beta): involved in, IDA PMID:16574740
- Rp1 (retinitis pigmentosa 1 (human)): involved in, IDA PMID:14507858
- Thy1 (thymus cell antigen 1, theta): involved in, IMP PMID:10567740

Identifier: GO:0046549
Parent terms: is a eye photoreceptor cell development; part of retinal cone cell differentiation
